Organism: Homo sapiens
Source: miEAA, miRTarBase mature

microRNAs (11):
hsa-miR-4768-3p hsa-miR-4771 hsa-miR-485-5p hsa-miR-222-3p hsa-miR-4251 hsa-miR-3166 hsa-miR-6884-5p hsa-miR-1273h-3p hsa-miR-335-5p hsa-miR-3929 hsa-miR-4478

microRNA set: MROH1
